# monogenic disease

Organism: Homo sapiens
Source: Harmonizome dataset DISEASES Experimental Gene-Disease Association Evidence Scores
Set type: disease
Association: gene-disease associations by integrating evidence from experimental studies
Measurement: genetic association by data aggregation from genome-wide association and other genetic association studies

A genetic disease that is the result of one or more abnormal alleles and may be dominant (a single copy of the abnormal allele is sufficient to give rise to the disease), semi-dominant, or recessive (requiring both copies of the gene to have an abnormal allele). (Human Disease Ontology, DOID_0050177)

Genes (11):
HBG1, HBS1L, BCL11A, APIP, SLC22A23, CTH, TSPYL4, AGTR2, IFRD1, AHRR, SLC8A3
